paraganglioma
Mus musculus, Alliance of Genome Resources disease annotations

A pheochromocytoma that arises in extraadrenal sympathetic ganglia.

Identifier: DOID:0050773
Synonyms: CBT1; chemodectoma; chemodectomas; Extra-Adrenal Paraganglioma; Extra-Adrenal Paragangliomas; extra-adrenal sympathetic paraganglioma
Parent terms: is a autosomal dominant disease; is a pheochromocytoma
Child terms with annotated genes: Carney-Stratakis syndrome (3); Hereditary Paraganglioma-Pheochromocytoma Syndromes (7)
Evidence codes: IEA electronic annotation; TAS traceable author statement

Associated genes (8):
- Cdkn1b (cyclin dependent kinase inhibitor 1B): implicated via orthology, IEA based on Cdkn1b (Rno)
- Sdha (succinate dehydrogenase complex, subunit A, flavoprotein (Fp)): implicated via orthology, IEA based on SDH1 (Sce)
- Sdhaf2 (succinate dehydrogenase complex assembly factor 2): implicated via orthology, IEA based on SDH5 (Sce)
- Sdhaf3 (succinate dehydrogenase complex assembly factor 3): implicated via orthology, IEA based on SDH7 (Sce)
- Sdhb (succinate dehydrogenase complex, subunit B, iron sulfur (Ip)): implicated via orthology, IEA based on SDH2 (Sce), SDHB (Hsa), sdhb (Dre), sdhb-1 (Cel)
- Sdhc (succinate dehydrogenase complex, subunit C, integral membrane protein): implicated via orthology, IEA based on SDHC (Hsa), mev-1 (Cel)
- Sdhd (succinate dehydrogenase complex, subunit D, integral membrane protein): implicated via orthology, IEA based on SDH4 (Sce), SDHD (Hsa), SHH4 (Sce)
- Vegfa (vascular endothelial growth factor A): marker via orthology, IEA based on VEGFA (Hsa)

Shown not to apply (2):
- Sdhc : not implicated, TAS (Sdhc<tm1c(EUCOMM)Wtsi>) PMID:31469588
- Sdhd : not implicated, TAS (Sdhd<tm1Jpb>) PMID:19956719; TAS (Sdhd<tm1Jlob>) PMID:15572694

Further genes annotated to more specific terms (2):
Dlst Slc25a11
